polybromo
Drosophila melanogaster, ChIP-Atlas target genes

Method: ChIP-seq peaks within 1 kb of the transcription start site, averaged over public experiments; at most 1,000 genes are listed

Genes ranked by mean peak score (184):
His4:CG33909, His4:CG33905, His4:CG33903, His4:CG33901, His4:CG33889, His4:CG33887, His4:CG33885, His4:CG33883, His4:CG31611, His3:CG33866, His3:CG33863, His3:CG33860, His3:CG33857, His3:CG33854, His3:CG33851, His3:CG33848, His3:CG33845, His3:CG33842, His3:CG33839, His3:CG33836, His3:CG33833, His3:CG33830, His3:CG33827, His3:CG33824, His3:CG33821,
His3:CG33818, His3:CG33815, His3:CG33812, His3:CG33809, His3:CG33806, His3:CG33803, His3:CG31613, CG17698, tun, CG8249, stol, His4:CG33869, His4:CG33881, His4:CG33879, His4:CG33877, His4:CG33899, His4:CG33897, His4:CG33895, His4:CG33893, His4:CG33891, His4:CG33875, His4:CG33873, His4:CG33871, sowah, His4:CG33907,
Septin4, CG4678, Cph, pnt, CG33170, CG33169, Oseg5, His2B:CG33910, His2B:CG33908, His2B:CG33906, His2B:CG33902, His2B:CG33900, His2B:CG33888, His2B:CG33886, His2B:CG33884, His2B:CG33880, His2B:CG33878, His2B:CG33870, His2B:CG17949, His2A:CG33865, His2A:CG33862, His2A:CG33850, His2A:CG33847, His2A:CG33844, His2A:CG33841,
His2A:CG33838, His2A:CG33835, His2A:CG33832, Tsp5D, Exn, His2A:CG33829, His2A:CG33826, His2A:CG33823, His2A:CG33820, His2A:CG33817, His2A:CG33814, His2A:CG33808, His2A:CG31618, CG18011, Nepl8, cv-2, rut, CG6073, CG34130, Tob, tna, lola, Snx27, mew, CG15742,
CG8204, CG34353, SCaMC, His1:CG33864, His1:CG33852, His1:CG33849, His1:CG33846, His1:CG33843, His1:CG33840, His1:CG33837, His1:CG33813, His1:CG33807, His1:CG33804, His1:CG33801, His1:CG31617, mtgo, beat-IIIc, Eip75B, ben, BTBD9, Atg8a, Myo31DF, CG6094, dan, Mmp1,
unc, nudC, jing, CG9674, CG15445, Dpm3, Axs, santa-maria, Ptpmeg2, Bcat, mRpL13, l(3)80Fg, CG10602, CG1628, hry, pyr, dachs, CheA29a, CG8155, Arf6, Sox14, Mur2B, cos, Dhx15, Cbl,
bdg, bnl, dally, CG33096, CG33095, CG1146, Sema2a, Ugt316A1, Sfxn2, pigs, sty, ssp2, Nxf3, Meics, robo2, kdn, pdm3, for, fl(2)d, CG13339, Tet, Pcyt1, CG32313, mRpL11, futsch,
HtrA2, retm, frj, betaTub60D, CG7879, Tmep, wap, beta-Man, Usp2
